# UMP salvage

Organism: Arabidopsis thaliana
Source: Gene Ontology annotations
Aspect: biological process
Evidence codes: IDA direct assay; IEA electronic annotation

Any process which produces UMP, uridine monophosphate, from derivatives of it (e.g. cytidine, uridine, cytosine) without de novo synthesis.

Genes annotated directly (2):
- UK/UPRT1 (uridine kinase/uracil phosphoribosyltransferase 1): acts upstream of or within, IDA PMID:21828290 | involved in, IEA
- UKL2 (uridine kinase-like 2): acts upstream of or within, IDA PMID:21828290 | involved in, IEA

Genes annotated directly: involved in, IEA (4):
UKL3 UKL4 UKL5 UPP

Identifier: GO:0044206
Synonyms: UMP biosynthesis via nucleoside salvage pathway; UMP biosynthetic process via nucleoside salvage pathway
Parent terms: is a UMP biosynthetic process; is a pyrimidine ribonucleotide salvage
